# transcription factor TFIIF complex

Organism: Drosophila melanogaster
Source: Gene Ontology annotations
Aspect: cellular component
Evidence codes: IBA biological aspect of ancestor; IDA direct assay; IEA electronic annotation; IPI physical interaction; ISS sequence or structural similarity

A general transcription initiation factor which in humans consists of a heterodimer of an alpha and a beta subunit. Helps recruit RNA polymerase II to the initiation complex and promotes translation elongation.

Genes annotated directly (2):
- TfIIFalpha (Transcription factor IIFalpha): part of, IPI PMID:7596813; IDA PMID:8650170; IBA; ISS PMID:10908585
- TfIIFbeta (Transcription factor TFIIFbeta): part of, IPI PMID:7596813; IDA PMID:8650170; IEA; IBA; 1 more

Identifier: GO:0005674
Parent terms: is a RNA polymerase II transcription regulator complex; part of RNA polymerase II, holoenzyme
